Naa50
Mus musculus, miEAA, miRTarBase mature

microRNAs (2):
mmu-miR-301b-3p, mmu-miR-19b-3p
